GO term: 3',5'-cyclic-nucleotide phosphodiesterase activity
Species: Nakaseomyces glabratus CBS 138
Database: Gene Ontology annotations
Description: Catalysis of the reaction: a nucleoside 3',5'-cyclic phosphate + H2O = a nucleoside 5'-phosphate.
Identifier: GO:0004114
Synonyms: 3',5' cyclic-nucleotide phosphodiesterase activity
Parent terms: is a cyclic-nucleotide phosphodiesterase activity
Child terms with annotated genes: 3',5'-cyclic-GMP phosphodiesterase activity (1)
Aspect: molecular function
Evidence codes: IEA electronic annotation

Genes annotated directly (1):
- PDE2 (3',5'-cyclic-nucleotide phosphodiesterase PDE2): enables, IEA

Further genes annotated to more specific terms (1):
CAGL0H07667g
